Organism: Homo sapiens
Source: miEAA, miRTarBase mature

microRNAs (19):
hsa-miR-3176, hsa-miR-548u, hsa-miR-3155a, hsa-miR-484, hsa-miR-3926, hsa-miR-106b-5p, hsa-miR-7161-5p, hsa-miR-3126-3p, hsa-miR-3922-3p, hsa-miR-3155b, hsa-miR-124-3p, hsa-miR-93-3p, hsa-miR-3190-5p, hsa-miR-766-3p, hsa-miR-3664-3p, hsa-miR-548s, hsa-miR-4518, hsa-miR-4432, hsa-miR-1266-5p

microRNA set: ANAPC7
